Gene set: Primary somatosensory area, barrel field, layer 2/3
Species: Mus musculus
Database: Enrichr library Allen Brain Atlas
Set type: genes expressed above or below the brain average in a brain structure
Resource: http://www.brain-map.org/

Up-regulated or higher (301):
Rom1, Ccng2, Efna5, Myo3b, Foxo3, Cav2, Cavin1, Kcnrg, Efcab9, Tg, Tmem132d, Alkbh8, Myadml2, Sec22a, Prr3, Otud7b, Nudt6, Acsm3, Gipr, Susd3, Zdhhc8, Rps27l, Ndfip2, Blm, Tle6,
Slc9a5, Cant1, Psmb10, Tnfrsf19, Pparg, Alg6, Sh3pxd2a, Dcaf5, Igsf5, Igfn1, Jsrp1, Bbip1, Or52h1, Adam18, Macrod2, Cd19, Rnf146, Tmbim4, Myh13, ZNF280B, Slc10a7, Gpr20, Stard3, Rxylt1, Acvr1c,
Akirin1, Setd2, Or11h6, Eed, Chrnd, Hecw2, Foxn4, Arpp19, Dpep3, Cd72, Ahrr, Tlnrd1, Tbc1d7, Osbpl1a, Serp2, Pik3r5, Septin8, Slc39a1, Ifne, Uts2r, Spire1, Rbp2, Mrm3, Birc7, Gal3st1,
Hoxb1, Ppwd1, Smtnl1, CXORF56, Abhd14a, Gimap8, Pibf1, Rhobtb2, Gsc2, Ceacam19, Fmo5, Tmem14a, Mtbp, Adrb1, Fgf8, Gsg1l, Hs6st3, Patz1, Cnpy4, Fbxo46, Lsm6, Cry2, Ucp1, Cchcr1, Tsnax,
Lars2, Exoc8, Nectin3, Gfra3, Dapk2, Phf8, Myo9b, Tyrp1, Efnb1, Krt77, Thap1, Nras, Arfgap3, Fadd, Stard8, Ptpn11, Egln1, Slamf6, Tmod4, Ctu1, Usp44, Mybph, Kcnb1, Tdg, Tram1l1,
Ppp1r3f, ADSS, Tnfrsf13c, Uevld, Pla2g4b, Mrpl55, Lrwd1, Dnase1l1, Gipc1, Specc1l, Tnrc18, Opn1sw, Gsdma, Rars2, Abl1, Thbs4, CLEC18B, Tmem215, Hoxc12, Kdm5c, Cd151, Alkbh7, Mlana, R3hdm1, Tlcd3a,
Nyx, Agmat, Prkca, Casp7, Abcd2, C9ORF40, Katnal1, Nup43, Atp6v0a4, Tnnt3, Yipf2, Smox, Brsk1, Rnf214, Ssh1, Dnase2b, Slc10a2, Grk4, Ptx3, P2rx1, Lrrc43, Ros1, Ca5a, Irx6, Coch,
Gtsf1, Fibin, Tmed6, Lrrc32, Cables1, Zfp830, Lzic, Tti2, Polr3h, Sinhcaf, CES3, CTRB2, Utp25, Sfmbt1, Rgs4, Dlgap3, Urb1, Immp2l, Slitrk5, Cpxcr1, Cldn17, Usp10, Habp2, Clec11a, Upb1,
Vasn, Irf2, Snx9, Upk1b, Efna1, Ccdc86, Raph1, Rtl1, Tbx3, Herc3, Rorb, Drc4, C7ORF25, A2ml1, Fcf1, Gca, Timm8b, ZNF334, Qtman, Dolpp1, Creb3l4, Rhbdf1, Zfp598, Sfrp4, Brd7,
Map4k1, Synpo2l, Rassf3, Per2, C1ORF233, Slc46a3, Chmp6, Hoxb3, Septin1, Pcdh7, Mustn1, Prpf39, Ammecr1l, Cfb, Galntl5, Ppp6c, Cenph, Noxa1, Taf5l, Slc13a1, Acrv1, Gatad2b, Fam124a, Zfp697, Afap1l1,
Pde8b, Prex1, Klf5, Adpgk, Cpa5, Acap1, Tmem240, Bicdl2, Dym, Slc4a11, Hebp2, Padi4, Timm17b, Pawr, H2bc7, Spag5, Clec4f, Mdp1, Tmem138, Tmem86a, Klhdc1, Zic4, Crybb1, Susd4, Plekha4,
Pdzrn3, B3gnt7, KIAA0101, Myo1b, Sgsm3, Dhrs9, Fam110d, Gpr160, Serpinc1, Baz1a, Nme3, Larp1, Dpp8, Aspscr1, Ssr4, Bmp1, Ptgfrn, Dact2, Hrh2, Mfap5, Ccr10, Hpgds, Gpa33, Zfp407, KIAA1715,
Tmem120b

Down-regulated or lower (300):
A1bg, Aamp, Aarsd1, Abat, Abcb10, Abcd3, Abhd4, Acoxl, Adcy7, Adcyap1r1, Ahcyl2, Akna, Akr1b10, Aldh1l1, Aldh3b1, Amigo2, Ankrd10, Ankrd34b, Arhgap36, Arhgef10, Arl6ip1, Arpc2, Arrdc1, Arrdc3, Atn1,
Atp1b3, Atp6v0b, AW554918, Axl, Banf1, Bcs1l, Bet1, Bex1, Bnipl, Bsg, Btf3l4, Btnl9, C10ORF76, C19ORF53, C1ql2, Ca2, Cacna1c, Caps2, Carhsp1, Cbx3, Cbx5, Ccdc127, Ccdc6, Cd164, Cd200,
Cd247, Cd81, Cdh24, Cdk1, Cdk18, Cds2, Cdx2, Cenpf, Chd6, Clcn7, Clic4, Cmtm5, Cmtm8, Coq7, Cpe, Cr1l, Ctsd, Dcaf10, Ddr1, Dennd5a, Dgat1, Dip2a, Dpysl3, Efemp2, Ehd4,
Eif5, Elmo1, Elmo3, Elof1, Eml6, Endod1, Entpd2, Ephb1, Ergic1, Erlin2, Etnk1, Evi2a, Exosc3, Fa2h, Fads1, FAM127A, Fasn, Fastkd1, Fcgr2b, Fgfr1, Fhl1, Fibp, Fig4, Fkbp9, Foxa2,
Fsd1, Fstl1, Fzd8, Gabarap, Galnt17, Gatm, Gch1, Gdf5, Gfra1, Gjc3, Gnai3, Gp1ba, Gprc5b, Grin3a, Grk2, Gsto1, Gstp1, Hdgf, Heatr1, Hoxa5, Hs6st2, Htr2c, Igfbp3, Inpp4b, Insig1,
Itsn1, Jkamp, Jun, Junb, Jup, Kcne3, Kcnq1, Kctd9, Krt28, Limk2, Lingo4, Lmod2, Lonp2, Lpar1, Lrig1, Lrp1b, Lrrc8a, Macrod1, Mageb1, Mapk3, Mapre3, Marchf8, Masp2, Mc4r, Mettl21a,
Mia2, Mobp, Mog, Mpnd, mt-Nd3, Mag, Mtss1, Myh11, NAT6, Nbr1, Ndrg1, Drg1, Ndrg2, Ndufv3, Neu4, Nfyc, Ngdn, Nit2, Npc1, Nrsn2, Nt5c3, Nts, Odf2l, Olig1, Id3, Or1m1,
Ostc, Oxct1, Pacs2, Paip2b, Papss1, Pcbd1, Pcp4, Pde9a, Pgm1, Picalm, Pik3r3, Pla2g4c, Plekha1, Plekhb2, Plod1, Pnpla2, Pofut2, Polr2m, Polr3e, Ppp2r2b, Ppp4c, Mbp, Prim1, Prkn, Prmt2,
Prnp, Prr18, Pgf, Pwwp3a, Qki, Rab13, Rab34, Rarres2, Rasgrf1, Rbm4, Rcbtb2, Reep4, Reps1, Rftn1, Rnd3, Rnf13, Rnf216, Snurf, Rpl4, Rpn1, Rps24, Rsbn1l, Rwdd2a, Ryr3, S100a16,
S100b, S100pbp, Sav1, Sbno2, Sc5d, Scand1, Sec61g, Selenop, Sema6d, SERPINB1, Wbp4, Sfrp2, Slc12a3, Slc25a22, Slc25a3, Slc25a5, Slc34a1, Slc38a1, Slc5a3, Slc9a8, Slco3a1, Sms, Stx16, Styxl1, Tapbpl,
Tars2, Tbxas1, Tcf7l1, Tchp, Tcta, Tgfbr3, Thsd1, Thsd7b, Timp1, Tktl1, Tle2, Tmbim1, Tmem106c, Tmem14c, Tmem163, Tmem184b, Tmem186, Tmem63a, Tmod3, Tnfrsf21, Tnrc6a, Tpd52l1, Tpo, Tppp3, Trp53,
Tspan2, Tsr2, TUBA3E, Tyr, Ube2j1, Ube2l3, Ube3a, Ubn2, Uck1, Uckl1, Ufsp1, Urod, Uso1, Usp9x, Vamp2, Wbp1, Wbp2, Wdfy3, Wnt8a, Wsb1, Wscd1, Zan, Zcchc12, Zdhhc22
